response to fatty acid (GO:0070542)
Mus musculus, miEAA, GO Annotations indirect mature

microRNAs (65):
mmu-let-7e-5p mmu-miR-1187 mmu-miR-1195 mmu-miR-124-3p mmu-miR-124-5p mmu-miR-1264-3p mmu-miR-132-3p mmu-miR-135a-5p mmu-miR-135b-5p mmu-miR-139-5p mmu-miR-145a-5p mmu-miR-149-5p mmu-miR-15a-5p mmu-miR-181a-5p mmu-miR-181c-3p mmu-miR-182-5p mmu-miR-1927 mmu-miR-19b-3p mmu-miR-1b-5p mmu-miR-201-5p mmu-miR-202-3p mmu-miR-202-5p mmu-miR-203-3p mmu-miR-212-3p mmu-miR-223-3p
mmu-miR-24-3p mmu-miR-27a-3p mmu-miR-27a-5p mmu-miR-297a-5p mmu-miR-29a-3p mmu-miR-301b-3p mmu-miR-3074-5p mmu-miR-3089-5p mmu-miR-3097-5p mmu-miR-3102-5p mmu-miR-343 mmu-miR-3470a mmu-miR-3473c mmu-miR-3473d mmu-miR-34a-3p mmu-miR-362-5p mmu-miR-425-5p mmu-miR-466a-5p mmu-miR-466b-3p mmu-miR-466c-3p mmu-miR-466d-5p mmu-miR-466e-5p mmu-miR-466f-3p mmu-miR-466i-5p mmu-miR-466k
mmu-miR-466l-5p mmu-miR-466m-3p mmu-miR-466o-3p mmu-miR-466p-3p mmu-miR-466p-5p mmu-miR-486a-5p mmu-miR-5135 mmu-miR-541-5p mmu-miR-674-5p mmu-miR-691 mmu-miR-694 mmu-miR-712-5p mmu-miR-7b-5p mmu-miR-804 mmu-miR-9-5p
